Structure: M.vlpaapap
Species: Caenorhabditis elegans
Database: Alliance of Genome Resources curated wild-type expression
Description: Vulval muscle 2, of lineage M.vlpaapap.
Identifier: WBbt:0004852
Parent terms: is a vm2

Genes expressed here (3):
- fbxl-4 (F-box domain-containing protein): (Nematoda Life Stage, in situ reporter) PMID:11997343
- mls-1 (T-box transcription factor mls-1): (Nematoda Life Stage, in situ reporter) PMID:11799068
- unc-53 (Adapter protein unc-53;Calponin-homology (CH) domain-containing protein): (Nematoda Life Stage, in situ reporter) PMID:12091307
